Set: MP_SKIN_EDEMA
Species: Mus musculus
Database: MSigDB 2026.2.Mm, Mammalian Phenotype Ontology
Description: accumulation of an excessive amount of fluid in the skin layers or just underneath the skin
Exact source: MP:0001786

Members (54):
- Flg (filaggrin)
- Casz1 (castor zinc finger 1)
- Plvap (plasmalemma vesicle associated protein)
- Mymx (myomixer, myoblast fusion factor)
- Kat6a (K(lysine) acetyltransferase 6A)
- Ryr1 (ryanodine receptor 1, skeletal muscle)
- Tbx1 (T-box 1)
- Rxra (retinoid X receptor alpha)
- Nfkbiz (nuclear factor of kappa light polypeptide gene enhancer in B cells inhibitor, zeta)
- Clec1b (C-type lectin domain family 1, member b)
- Mecom (MDS1 and EVI1 complex locus)
- Gnas (GNAS complex locus)
- Lpar4 (lysophosphatidic acid receptor 4)
- Pkd1 (polycystin 1, transient receptor potential channel interacting)
- Ate1 (arginyltransferase 1)
- Gorab (golgin, RAB6-interacting)
- Notch2 (notch 2)
- Kmt2a (lysine (K)-specific methyltransferase 2A)
- Tbk1 (TANK-binding kinase 1)
- Dsg4 (desmoglein 4)
- Pak1ip1 (PAK1 interacting protein 1)
- Pdgfb (platelet derived growth factor subunit B)
- Runx1 (runt related transcription factor 1)
- Pbx1 (pre B cell leukemia homeobox 1)
- Tal1 (T cell acute lymphocytic leukemia 1)
- Relb (Relb proto-oncogene, NFKB subunit)
- Fasl (Fas ligand)
- Svep1 (sushi, von Willebrand factor type A, EGF and pentraxin domain containing 1)
- Morf4l1 (mortality factor 4 like 1)
- Pdgfra (platelet derived growth factor receptor, alpha polypeptide)
- Gli3 (GLI-Kruppel family member GLI3)
- Smad7 (SMAD family member 7)
- Mme (membrane metallo endopeptidase)
- Neu1 (neuraminidase 1)
- Adam17 (a disintegrin and metallopeptidase domain 17)
- Adtrp (androgen dependent TFPI regulating protein)
- Cdk13 (cyclin dependent kinase 13)
- Zfpm2 (zinc finger protein, multitype 2)
- Rb1 (RB transcriptional corepressor 1)
- Sharpin (SHANK-associated RH domain interacting protein)
- Angpt2 (angiopoietin 2)
- Adamts3 (ADAM metallopeptidase with thrombospondin type 1 motif 3)
- Psen1 (presenilin 1)
- Flvcr1 (feline leukemia virus subgroup C cellular receptor 1)
- Sos1 (SOS Ras/Rac guanine nucleotide exchange factor 1)
- Ppp1r13b (protein phosphatase 1, regulatory subunit 13B)
- Sc5d (sterol-C5-desaturase)
- Tie1 (tyrosine kinase with immunoglobulin-like and EGF-like domains 1)
- Xpa (xeroderma pigmentosum, complementation group A)
- Nprl3 (nitrogen permease regulator-like 3)
- Gnasas1 (GNAS antisense RNA 1)
- Jmjd6 (jumonji domain containing 6)
- Dnm1l (dynamin 1-like)
- Sox18 (SRY (sex determining region Y)-box 18)
